# cofilin

Organism: Homo sapiens
Source: Harmonizome dataset GeneRIF Biological Term Annotations
Set type: biological term
Association: gene-biological term associations from literature-supported statements describing functions of genes
Measurement: association by literature curation

Genes (70):
- EGFR (epidermal growth factor receptor)
- WDR1 (WD repeat domain 1)
- ARRB1 (arrestin beta 1)
- OCRL (OCRL inositol polyphosphate-5-phosphatase)
- CYTH2 (cytohesin 2)
- DSTN (destrin, actin depolymerizing factor)
- VASP (vasodilator stimulated phosphoprotein)
- YWHAZ (tyrosine 3-monooxygenase/tryptophan 5-monooxygenase activation protein zeta)
- PDGFRA (platelet derived growth factor receptor alpha)
- EFHD2 (EF-hand domain family member D2)
- ROCK1 (Rho associated coiled-coil containing protein kinase 1)
- ACTB (actin beta)
- CAP1 (cyclase associated actin cytoskeleton regulatory protein 1)
- PTK2B (protein tyrosine kinase 2 beta)
- ACTG1 (actin gamma 1)
- NRG1 (neuregulin 1)
- ILK (integrin linked kinase)
- MIR205 (microRNA 205)
- CAMK2D (calcium/calmodulin dependent protein kinase II delta)
- CDKN1B (cyclin dependent kinase inhibitor 1B)
- PAK4 (p21 (RAC1) activated kinase 4)
- NCKIPSD (NCK interacting protein with SH3 domain)
- SSH1 (slingshot protein phosphatase 1)
- CLCN5 (Cl-/H+ antiporter 5)
- INS (insulin)
- MIR107 (microRNA 107)
- EZH2 (enhancer of zeste 2 polycomb repressive complex 2 subunit)
- ARF6 (ARF GTPase 6)
- ANXA2 (annexin A2)
- RHOA (ras homolog family member A)
- TPM1 (tropomyosin 1)
- CORO1C (coronin 1C)
- CORO1B (coronin 1B)
- SSH2 (slingshot protein phosphatase 2)
- PLXNC1 (plexin C1)
- HSPB6 (heat shock protein family B (small) member 6)
- PAK1 (p21 (RAC1) activated kinase 1)
- PRDX2 (peroxiredoxin 2)
- IRS4 (insulin receptor substrate 4)
- PDXP (pyridoxal phosphatase)
- ACKR2 (atypical chemokine receptor 2)
- CORO2A (coronin 2A)
- PLCG1 (phospholipase C gamma 1)
- MIR103A1 (microRNA 103a-1)
- NF1 (neurofibromin 1)
- PIK3CG (phosphatidylinositol-4,5-bisphosphate 3-kinase catalytic subunit gamma)
- ALDH1L1 (aldehyde dehydrogenase 1 family member L1)
- CXCR4 (C-X-C motif chemokine receptor 4)
- ARPC4 (actin related protein 2/3 complex subunit 4)
- ERBB2 (erb-b2 receptor tyrosine kinase 2)
- RAC1 (Rac family small GTPase 1)
- F2 (coagulation factor II, thrombin)
- S100A11 (S100 calcium binding protein A11)
- RPS18 (ribosomal protein S18)
- IGHV3-21 (immunoglobulin heavy variable 3-21)
- EGLN1 (egl-9 family hypoxia inducible factor 1)
- SSH3 (slingshot protein phosphatase 3)
- HGF (hepatocyte growth factor)
- CTTN (cortactin)
- SRC (SRC proto-oncogene, non-receptor tyrosine kinase)
- CCR7 (C-C motif chemokine receptor 7)
- PPP3CA (protein phosphatase 3 catalytic subunit alpha)
- OLA1 (Obg like ATPase 1)
- CFL1 (cofilin 1)
- LIMK1 (LIM domain kinase 1)
- PRKD1 (protein kinase D1)
- CFL2 (cofilin 2)
- PTEN (phosphatase and tensin homolog)
- PGGT1B (protein geranylgeranyltransferase type I subunit beta)
- CLCN4 (Cl-/H+ antiporter 4)
